Disease: corneal ulcer
Species: Rattus norvegicus
Database: Rat Genome Database disease ontology annotations
Description: Loss of epithelial tissue from the surface of the cornea due to progressive erosion and necrosis of the tissue; usually caused by bacterial, fungal, or viral infection.
Identifier: DOID:8463
Synonyms: Ulcerative Keratitides; Ulcerative Keratitis
Parent terms: is a keratitis; is a Ulcer; is a Eye Infections
Evidence codes: ISO sequence orthology

Genes annotated directly (5):
- Il6 (interleukin 6): ISO PMID:12714388
- Muc5ac (mucin 5AC, oligomeric mucus/gel-forming): ISO PMID:16251127
- Ngf (nerve growth factor): ISO from CTD PMID:24244623
- Serpinf1 (serpin family F member 1): ISO from CTD PMID:19553628
- Tnf (tumor necrosis factor): ISO PMID:12714388
